Organism: Candida albicans SC5314
Source: Gene Ontology annotations
Aspect: molecular function
Evidence codes: IBA biological aspect of ancestor

Genes annotated directly (2):
- BNA31: enables, IBA
- BNA32: enables, IBA

GO term: L-kynurenine:2-oxoglutarate transaminase activity
Catalysis of the reaction: 2-oxoglutarate + L-kynurenine = H2O + kynurenate + L-glutamate. The product 4-(2-aminophenyl)-2,4-dioxobutanoate is converted into kynurenate by a spontaneous reaction. Also acts on 3-hydroxykynurenine to form xanthurenate.
Identifier: GO:0016212
Synonyms: kynurenine-oxoglutarate aminotransferase activity; kynurenine-oxoglutarate transaminase activity
Parent terms: is a transaminase activity
